Organism: Mus musculus
Source: MSigDB 2026.2.Mm, GO biological process

Members (33):
- Idi1 (isopentenyl-diphosphate delta isomerase)
- Dpm2 (dolichyl-phosphate mannosyltransferase subunit 2, regulatory)
- Cyp1a1 (cytochrome P450, family 1, subfamily a, polypeptide 1)
- Pmvk (phosphomevalonate kinase)
- Rdh1 (retinol dehydrogenase 1 (all trans))
- Aldh1a1 (aldehyde dehydrogenase family 1, subfamily A1)
- Rdh16 (retinol dehydrogenase 16)
- Mvk (mevalonate kinase)
- Aox1 (aldehyde oxidase 1)
- Rdh16f2 (RDH16 family member 2)
- Dhrs9 (dehydrogenase/reductase 9)
- Ces1e (carboxylesterase 1E)
- Rpe65 (retinal pigment epithelium 65)
- Prmt3 (protein arginine N-methyltransferase 3)
- Fdps (farnesyl diphosphate synthetase)
- Dpm1 (dolichyl-phosphate mannosyltransferase subunit 1, catalytic)
- Aldh8a1 (aldehyde dehydrogenase 8 family, member A1)
- Mvd (mevalonate (diphospho) decarboxylase)
- Aldh1a2 (aldehyde dehydrogenase family 1, subfamily A2)
- Acat2 (acetyl-Coenzyme A acetyltransferase 2)
- Lss (lanosterol synthase)
- Dolk (dolichol kinase)
- Dpm3 (dolichyl-phosphate mannosyltransferase polypeptide 3)
- Rbp1 (retinol binding protein 1, cellular)
- Ggps1 (geranylgeranyl diphosphate synthase 1)
- Aldh1a3 (aldehyde dehydrogenase family 1, subfamily A3)
- Hmgcs1 (3-hydroxy-3-methylglutaryl-Coenzyme A synthase 1)
- Rdh10 (retinol dehydrogenase 10 (all-trans))
- Rdh9 (retinol dehydrogenase 9)
- Hmgcr (3-hydroxy-3-methylglutaryl-Coenzyme A reductase)
- Rdh19 (retinol dehydrogenase 19)
- Aldh1a7 (aldehyde dehydrogenase family 1, subfamily A7)
- Dhrs3 (dehydrogenase/reductase 3)

Gene list: GOBP_TERPENOID_BIOSYNTHETIC_PROCESS
terpenoid biosynthetic process
Exact source: GO:0016114
